positive regulation of DNA-binding transcription factor activity (GO:0051091)
Rattus norvegicus, miEAA, GO Annotations mature

microRNAs (1):
rno-miR-19b-3p
